Organism: Homo sapiens
Source: KEA3, HIPPIE library
Content: binding partners from HIPPIE

Interacting proteins (5):
ALOXE3, HSP90AA1, HSP90AB1, SCGB1D2, XPO1

Kinase: ALPK1 (alpha kinase 1)
